# optic fiber layer

Organism: Danio rerio
Source: Alliance of Genome Resources curated wild-type expression
Aspect: zebrafish anatomy

Fiber layer adjacent the retinal ganglion cell layer which is comprised of their axons as they traverse to the optic nerve.

Genes expressed here (5):
- gap43 (growth associated protein 43): (Adult, immunohistochemistry) PMID:18485507
- gnrh3 (gonadotropin-releasing hormone 3): (Adult, immunohistochemistry) PMID:28400274
- inab (internexin neuronal intermediate filament protein, alpha b): (Adult, immunohistochemistry) PMID:30387501
- mdka (midkine a): (Adult, immunohistochemistry) PMID:25803551
- ptp4a1 (protein tyrosine phosphatase 4A1): (Larval:Protruding-mouth, RNA in situ) PMID:23641863

Identifier: ZFA:0001619
Synonyms: nerve fiber layer; optic fiber layers
Parent terms: is a anatomical entity; is a portion of tissue; part of retinal neural layer
